Organism: Homo sapiens
Source: miEAA, Published cell specific mature

microRNAs (3):
- hsa-miR-2114-5p
- hsa-let-7b-5p
- hsa-miR-190a-5p

microRNA set: Fat cell
